Gene list: MP_INCREASED_MONOCYTE_CELL_NUMBER
Species: Mus musculus
Database: MSigDB 2026.2.Mm, Mammalian Phenotype Ontology
Description: greater count of the large, phagocytic mononuclear leukocytes produced in the vertebrate bone marrow and released into the blood
Exact source: MP:0000220

Members (230):
1700016L21Rik, Abcb4, Abcc9, Abcg1, Adm2, Agbl4, Ahnak, Aire, Amotl2, Ankfy1, Ankrd46, Apbb1ip, App, Arhgef1, Arhgef16, Arrdc4, Asah1, Asxl1, Atp5mk, B3gnt6, Bach2, Bbs5, Bcl2l11, Bcl6b, Bloc1s4,
Bmal1, Bmp7, Brpf1, Bscl2, Btrc, Cab39, Cabp1, Cacna2d1, Capza1, Cbx5, Cd19, Cd209a, Cd22, Cd74, Cdh10, Ciz1, Clec4g, Clpp, Clptm1, Cog6, Col17a1, Col2a1, Cops7a, Cpxm1, Crabp1,
Cstb, Ctsa, Ctsm, Cxcl1, Cxcr2, Cxcr4, Diaph1, Dido1, Dip2c, Dph6, Dpp4, Epas1, Epg5, Eps8l2, Epx, Esr2, Fbxl19, Fes, Flt3, Foxn2, Foxp3, Fut4, Fzd1, Fzd9, Gabarapl2,
Gatad2b, Gcnt1, Gfi1, Gimap6, Gmds, Gnai2, Gnb1l, Gpr101, Gpr68, Gsdmc, Herc1, Hexb, Hrg, Hycc1, Icam1, Id1, Ifng, Il18bp, Il2rg, Il4ra, Inpp5d, Iqcm, Irgc, Itgal, Itgb2,
Itgb3, Jak2, Jak3, Katnal2, Kcne1, Kcnk13, Kmt2a, Lbr, Lcn2, Lef1, Lepr, Lpin3, Lrrtm1, Ltbp4, Ly6l, Lyn, Marchf6, Mefv, Mfap2, Mir122, Mmp11, Mmp9, Morc3, Mpo, Mpz,
Ms4a8a, Mtch2, N4bp1, Nexmif, Nfkbia, Nlrc3, Nlrp3, Npm1, Nrxn1, Nsg1, Ociad1, Pax5, Pdgfc, Pdlim7, Pi4ka, Pik3ap1, Pik3c2a, Pik3cg, Pkhd1l1, Plau, Plce1, Plcl2, Pld4, Pole4, Ppp2r2b,
Ppp2r5c, Prkdc, Psma8, Ptpn6, Qpctl, Raf1, Rft1, Rnase6, Rnaseh2a, Rnf10, Rnf149, Rnf169, Rnf216, Rps9, Runx1, Rxfp2, Ryk, Scg5, Sell, Setd5, Setx, Sgpl1, Sh2b3, Sh3bp2, Sh3tc1,
Sh3yl1, Skic8, Slc13a3, Slc15a3, Slc28a3, Slc35c1, Slc6a6, Smad3, Sox21, Spag11a, Spns2, Spta1, Srpk3, Stat1, Stau2, Stim1, Stk10, Sun1, Taok1, Tbk1, Tcim, Tent5a, Tet2, Tgfb1, Thbs1,
Thop1, Ticam1, Tmem127, Tmem248, Tmem256, Tmub1, Tnip1, Tor3a, Trappc9, Trex1, Trim31, Tspan33, Tusc2, Twsg1, Txnl1, Unc13d, Usp22, Vcam1, Vstm2l, Wac, Was, Wbp1, Wipf1, Wnt4, Yipf6,
Zbtb46, Zc3h12d, Zfp36, Zfpm1, Zswim1
